# Norovirus Hu/GII.6/HS245/2010/USA NTPase (gene: POL)

Organism: Homo sapiens
Source: Enrichr library Virus-Host PPI P-HIPSTer 2020
Set type: human proteins that interact, or are predicted to interact, with a virus or viral protein
Resource: http://phipster.org/

Genes (25):
- APP (amyloid beta precursor protein)
- ATAD3A (ATPase family AAA domain containing 3A)
- ATM (ATM serine/threonine kinase)
- BRCA1 (BRCA1 DNA repair associated)
- CBX5 (chromobox 5)
- ELAVL1 (ELAV like RNA binding protein 1)
- ESR1 (estrogen receptor 1)
- GRB2 (growth factor receptor bound protein 2)
- MCM7 (minichromosome maintenance complex component 7)
- PSMC1 (proteasome 26S subunit, ATPase 1)
- PSMC3 (proteasome 26S subunit, ATPase 3)
- PSMC4 (proteasome 26S subunit, ATPase 4)
- SFN (stratifin)
- SRC (SRC proto-oncogene, non-receptor tyrosine kinase)
- STAT1 (signal transducer and activator of transcription 1)
- STAT3 (signal transducer and activator of transcription 3)
- TAP2 (transporter 2, ATP binding cassette subfamily B member)
- TK1 (thymidine kinase 1)
- VCP (valosin containing protein)
- YWHAB (tyrosine 3-monooxygenase/tryptophan 5-monooxygenase activation protein beta)
- YWHAE (tyrosine 3-monooxygenase/tryptophan 5-monooxygenase activation protein epsilon)
- YWHAG (tyrosine 3-monooxygenase/tryptophan 5-monooxygenase activation protein gamma)
- YWHAH (tyrosine 3-monooxygenase/tryptophan 5-monooxygenase activation protein eta)
- YWHAQ (tyrosine 3-monooxygenase/tryptophan 5-monooxygenase activation protein theta)
- YWHAZ (tyrosine 3-monooxygenase/tryptophan 5-monooxygenase activation protein zeta)
